Organism: Mus musculus
Source: Enrichr library MGI Mammalian Phenotype Level 4 2024
Set type: genes associated with a phenotype
Resource: http://www.informatics.jax.org/

Genes (31):
- Prkce (protein kinase C, epsilon)
- Thbd (thrombomodulin)
- Apod (apolipoprotein D)
- Nol3 (nucleolar protein 3 (apoptosis repressor with CARD domain))
- Aifm1 (apoptosis-inducing factor, mitochondrion-associated 1)
- Laptm4b (lysosomal-associated protein transmembrane 4B)
- Cd74 (CD74 antigen (invariant polypeptide of major histocompatibility complex, class II antigen-associated))
- Tgm2 (transglutaminase 2, C polypeptide)
- Mydgf (myeloid derived growth factor)
- Gsk3b (glycogen synthase kinase 3 beta)
- Sod1 (superoxide dismutase 1, soluble)
- Ywhaq (tyrosine 3-monooxygenase/tryptophan 5-monooxygenase activation protein theta)
- Pkn1 (protein kinase N1)
- Il10 (interleukin 10)
- Mir214 (microRNA 214)
- Alkbh7 (alkB homolog 7)
- Becn1 (beclin 1, autophagy related)
- Camk2n1 (calcium/calmodulin-dependent protein kinase II inhibitor 1)
- Pten (phosphatase and tensin homolog)
- Stat1 (signal transducer and activator of transcription 1)
- Gdf15 (growth differentiation factor 15)
- Lims2 (LIM and senescent cell antigen like domains 2)
- Tsc2 (TSC complex subunit 2)
- Mif (macrophage migration inhibitory factor (glycosylation-inhibiting factor))
- Nos2 (nitric oxide synthase 2, inducible)
- Creg1 (cellular repressor of E1A-stimulated genes 1)
- Nt5e (5' nucleotidase, ecto)
- Kit (Kit proto-oncogene receptor tyrosine kinase)
- Fgf2 (fibroblast growth factor 2)
- Hmox1 (heme oxygenase 1)
- Mapk1 (mitogen-activated protein kinase 1)

Gene list: Increased Myocardial Infarct Size MP:0003037
